# Norovirus Hu/GII.4/SGU-110421/KOR/2011 full_polyprotein 1..1699

Organism: Homo sapiens
Source: Enrichr library Virus-Host PPI P-HIPSTer 2020
Set type: human proteins that interact, or are predicted to interact, with a virus or viral protein
Resource: http://phipster.org/

Genes (54):
- ABL1 (ABL proto-oncogene 1, non-receptor tyrosine kinase)
- APP (amyloid beta precursor protein)
- ATM (ATM serine/threonine kinase)
- BAG3 (BAG cochaperone 3)
- BRCA1 (BRCA1 DNA repair associated)
- CALR (calreticulin)
- CBX5 (chromobox 5)
- CD8A (CD8 subunit alpha)
- CDK2 (cyclin dependent kinase 2)
- CSNK2A1 (casein kinase 2 alpha 1)
- CTNNB1 (catenin beta 1)
- CUL1 (cullin 1)
- CUL3 (cullin 3)
- DIAPH1 (diaphanous related formin 1)
- ELAVL1 (ELAV like RNA binding protein 1)
- EP300 (EP300 lysine acetyltransferase)
- ESR1 (estrogen receptor 1)
- EVL (Enah/Vasp-like)
- EZR (ezrin)
- F2 (coagulation factor II, thrombin)
- FASLG (Fas ligand)
- FN1 (fibronectin 1)
- GRB2 (growth factor receptor bound protein 2)
- HSP90AA1 (heat shock protein 90 alpha family class A member 1)
- HSP90AB1 (heat shock protein 90 alpha family class B member 1)
- LILRB1 (leukocyte immunoglobulin like receptor B1)
- MSN (moesin)
- NPM1 (nucleophosmin 1)
- PKM (pyruvate kinase M1/2)
- PLEC (plectin)
- SERPINF2 (serpin family F member 2)
- SFN (stratifin)
- SOS2 (SOS Ras/Rho guanine nucleotide exchange factor 2)
- SQSTM1 (sequestosome 1)
- SRC (SRC proto-oncogene, non-receptor tyrosine kinase)
- SRPK2 (SRSF protein kinase 2)
- STAT1 (signal transducer and activator of transcription 1)
- STAT3 (signal transducer and activator of transcription 3)
- SUMO2 (small ubiquitin like modifier 2)
- TAP2 (transporter 2, ATP binding cassette subfamily B member)
- TERF1 (telomeric repeat binding factor 1)
- TERF2 (telomeric repeat binding factor 2)
- TP53 (tumor protein p53)
- TRAF2 (TNF receptor associated factor 2)
- TRIB3 (tribbles pseudokinase 3)
- VARS1 (valyl-tRNA synthetase 1)
- VCAM1 (vascular cell adhesion molecule 1)
- VCP (valosin containing protein)
- YWHAB (tyrosine 3-monooxygenase/tryptophan 5-monooxygenase activation protein beta)
- YWHAE (tyrosine 3-monooxygenase/tryptophan 5-monooxygenase activation protein epsilon)
- YWHAG (tyrosine 3-monooxygenase/tryptophan 5-monooxygenase activation protein gamma)
- YWHAH (tyrosine 3-monooxygenase/tryptophan 5-monooxygenase activation protein eta)
- YWHAQ (tyrosine 3-monooxygenase/tryptophan 5-monooxygenase activation protein theta)
- YWHAZ (tyrosine 3-monooxygenase/tryptophan 5-monooxygenase activation protein zeta)
